Compound: FMK 9a
Species: Homo sapiens
Database: Probes & Drugs

Targets (5):
- ATG4B (autophagy related 4B cysteine peptidase): biochemical pActivity 6.77; cellular pActivity 6.96
- CAPN1 (calpain 1): biochemical pActivity 7.02
- CAPN2 (calpain 2): biochemical pActivity 7.02
- CASP3 (caspase 3): biochemical pActivity 4.12
- CTSB (cathepsin B): cellular pActivity 6.7
